Organism: Mus musculus
Source: Alliance of Genome Resources curated wild-type expression (part 3 of 5)
Aspect: anatomical structure
Further genes annotated only to more specific terms: 399

Genes expressed here, continued:
- Nid1: (TS28, RT-PCR); (TS20, RNA in situ) PMID:8359228
- Aire: (TS22, RNA in situ) PMID:12466854
- Mthfd2: (TS22, RNA in situ) PMID:14681479
- Etv1: (TS23, RNA in situ) PMID:9285689
- Nbl1: (TS28, RNase protection) PMID:9831647
- Flii (flightless I actin binding protein): (TS28, knock-in reporter) PMID:24194600
- Dhh: (TS28, RT-PCR)
- Entpd1: (TS22, RNA in situ) PMID:14681479
- Ccr1l1 (C-C motif chemokine receptor 1 like 1): (TS28, RT-PCR)
- Fbln5: (TS23, RNA in situ) PMID:21267068
- Mrpl47: (TS28, knock-in reporter) PMID:24194600
- Bcs1l: (TS28, knock-in reporter) PMID:24194600; (TS24, immunohistochemistry) PMID:17049929; 3 more
- F13a1: (TS28, knock-in reporter) PMID:24194600
- Cer1: (TS28, RT-PCR)
- Rec8: (TS22, RNA in situ) PMID:14681479
- Pla2g4a: (TS22, RNA in situ) PMID:14681479
- Hk1: (TS22, RNA in situ) PMID:14681479; (TS22, RNA in situ) PMID:17626619
- Ptpn11: (TS28, RT-PCR)
- Papss2: (TS21, RNA in situ) PMID:17436279
- Bax: (TS28, RT-PCR)
- Eno3 (enolase 3, beta muscle): (TS22, RNA in situ) PMID:17626619; (TS22, RNA in situ) PMID:14681479; 1 more
- Cdc73: (TS28, RT-PCR) PMID:18212049; (TS28, immunohistochemistry) PMID:18212049; 1 more
- Ccnd2 (cyclin D2): (TS28, RT-PCR); (TS22, RNA in situ) PMID:14681479
- Syncrip: (TS22, RNA in situ) PMID:14681479
- Gm6676: (TS23, RNA in situ) PMID:21267068
- Cdh5: (TS22, RNA in situ) PMID:14681479
- Morc3: (TS22, RNA in situ) PMID:12466854
- Fgf12: (TS22, RT-PCR) PMID:26748348; (TS20, RT-PCR) PMID:26748348; 3 more
- Tnc: (TS20, RT-PCR) PMID:19998061; (TS20, immunohistochemistry) PMID:8601035; 2 more
- Pde4a: (TS22, RNA in situ) PMID:14681479
- Pdgfra: (TS24, immunohistochemistry) PMID:9199674; (TS22, immunohistochemistry) PMID:25884589; 2 more
- Mageh1 (MAGE family member H1): (TS22, RNA in situ) PMID:14681479
- Ak3: (TS22, RNA in situ) PMID:14681479
- Tnmd: (TS20, RT-PCR) PMID:25978185; (TS25, RT-PCR) PMID:25978185; 2 more
- Dio2: (TS22, RNA in situ) PMID:14681479
- Hmgn1 (high mobility group nucleosomal binding domain 1): (TS22, RNA in situ) PMID:14681479; (TS22, RNA in situ) PMID:12466854
- Hspa1l: (TS28, RT-PCR)
- Hand2os1: (TS21, RT-PCR) PMID:27783597; (TS23, RNA in situ) PMID:27783597
- Ang: (TS28, knock-in reporter) PMID:24194600
- Pcdh18: (TS28, knock-in reporter) PMID:24194600
- Mtcp1: (TS28, RT-PCR)
- Retnla: (TS28, northern) PMID:11209052
- Mtcl3: (TS22, RNA in situ) PMID:14681479
- Tmem50b: (TS22, RNA in situ) PMID:14681479
- Lef1 (lymphoid enhancer binding factor 1): (TS22, RNA in situ) PMID:14681479; (TS28, knock-in reporter) PMID:24194600; 1 more
- Pate2: (TS28, knock-in reporter) PMID:24194600
- Psmf1: (TS28, knock-in reporter) PMID:24194600
- Daam2: (TS20, RNA in situ) PMID:15533824; (TS22, RNA in situ) PMID:15533824
- Dram1: (TS28, knock-in reporter) PMID:24194600
- Rora: (TS28, RT-PCR); (TS22, RNA in situ) PMID:17953485; 1 more
- Ywhah: (TS28, RT-PCR); (TS22, RNA in situ) PMID:14681479
- Hes6: (TS22, RNA in situ) PMID:14681479; (TS25, northern) PMID:10851137
- Pde5a: (TS22, RNA in situ) PMID:14681479
- Ap2b1: (TS22, RNA in situ) PMID:14681479
- Itgb1: (TS28, RT-PCR)
- Cldn1: (TS23, RNA in situ) PMID:21267068
- Cxcl3: (TS28, knock-in reporter) PMID:24194600
- Idh1: (TS22, RNA in situ) PMID:14681479
- Bbox1 (gamma-butyrobetaine hydroxylase 1): (TS28, knock-in reporter) PMID:24194600
- Adcy2: (TS22, RNA in situ) PMID:14681479
- Ptpn14: (TS28, knock-in reporter) PMID:24194600
- Art5: (TS22, RNA in situ) PMID:14681479; (TS23, RNA in situ) PMID:21267068
- Ctnnb1 (catenin beta 1): (TS22, RNA in situ) PMID:14681479; (TS21, immunohistochemistry) PMID:17015430; 4 more
- Chrnb2: (TS22, RNA in situ) PMID:14681479
- Ccdc92: (TS28, knock-in reporter) PMID:24194600
- Pttg1ip: (TS22, RNA in situ) PMID:12466854
- Baiap2: (TS28, knock-in reporter) PMID:24194600
- Ano3: (TS21, RNA in situ) PMID:19059364
- Adcy1: (TS22, RNA in situ) PMID:14681479
- Adcy3: (TS28, RT-PCR); (TS22, RNA in situ) PMID:14681479; 1 more
- Fkbp3: (TS22, RNA in situ) PMID:14681479
- Med8: (TS22, RT-PCR) PMID:38690566; (TS28, RT-PCR) PMID:38690566; 1 more
- Pla2g12a: (TS22, RNA in situ) PMID:14681479
- Cyp4f13: (TS22, RNA in situ) PMID:14681479
- Nin: (TS28, knock-in reporter) PMID:24194600
- Foxd2: (TS22, RNA in situ) PMID:14681479; (TS19, RNA in situ) PMID:9510020
- Bdh1: (TS22, RNA in situ) PMID:14681479
- Adam11: (TS28, RNA in situ) PMID:12088751
- Mylip: (TS22, RNA in situ) PMID:14681479
- Foxj1: (TS22, western) PMID:18723525
- Aspa (aspartoacylase): (TS22, RNA in situ) PMID:14681479
- Flt1: (TS28, RT-PCR)
- Gprc5b: (TS28, knock-in reporter) PMID:24194600
- Hspb1: (TS28, RT-PCR)
- Meis2: (TS22, RNA in situ) PMID:14681479
- Tac2: (TS28, RT-PCR)
- Arl15: (TS20, knock-in reporter) PMID:37773757
- Mir370 (microRNA 370): (TS23, RT-PCR) PMID:23399934; (TS23, RNA in situ) PMID:23399934
- Gpr19: (TS28, RT-PCR)
- Runx1t1: (TS22, RNA in situ) PMID:14681479
- Anp32a: (TS22, RNA in situ) PMID:14681479
- Ext2: (TS22, RNA in situ) PMID:14681479
- Gstp1: (TS22, RNA in situ) PMID:14681479
- Nr1d2: (TS22, RNA in situ) PMID:14681479
- Cox8b: (TS23, RT-PCR) PMID:17904117
- Myh2: (TS27, RT-PCR) PMID:16124007; (TS28, RT-PCR) PMID:16124007; 1 more
- Ccdc88c: (TS28, knock-in reporter) PMID:24194600
- Cerk: (TS22, RNA in situ) PMID:14681479
- Prokr2 (prokineticin receptor 2): (TS23, RNA in situ) PMID:21267068
- Lepr (leptin receptor): (TS28, RT-PCR)
- Iigp1: (TS22, RNA in situ) PMID:14681479; (TS23, RNA in situ) PMID:21267068
- Carns1: (TS22, RNA in situ) PMID:14681479
- Myoz2: (TS23, RT-PCR) PMID:17904117; (TS23, RNA in situ) PMID:21267068
- Fbxl22: (TS28, knock-in reporter) PMID:24194600; (TS23, RNA in situ) PMID:21267068
- Klk14 (kallikrein related-peptidase 14): (TS28, knock-in reporter) PMID:24194600
- Vwa1 (von Willebrand factor A domain containing 1): (TS28, knock-in reporter) PMID:24194600
- Paxbp1 (PAX3 and PAX7 binding protein 1): (TS22, RNA in situ) PMID:14681479; (TS22, RNA in situ) PMID:12466854
- Lhx4: (TS22, RNA in situ) PMID:14681479
- Plcb2: (TS28, knock-in reporter) PMID:24194600
- Spdef: (TS22, RNA in situ) PMID:14681479
- Itga7: (TS28, RT-PCR)
- Mki67 (antigen identified by monoclonal antibody Ki 67): (TS22, RNA in situ) PMID:14681479; (TS18, immunohistochemistry) PMID:26334330; 1 more
- Tcaf2: (TS23, RNA in situ) PMID:21267068
- Prkcg (protein kinase C, gamma): (TS28, RT-PCR)
- S100a6: (TS28, knock-in reporter) PMID:24194600
- Gpr20: (TS28, knock-in reporter) PMID:24194600
- Rspo2: (TS20, RNA in situ) PMID:17035101; (TS23, RNA in situ) PMID:17035101
- Nudt21: (TS22, RNA in situ) PMID:14681479
- S1pr3: (TS20, RNA in situ) PMID:18924241
- Gys1: (TS22, RNA in situ) PMID:14681479
- Tm4sf4: (TS28, knock-in reporter) PMID:24194600
- Scaf4: (TS22, RNA in situ) PMID:12466854; (TS22, RNA in situ) PMID:14681479
- Mapk3: (TS19, immunohistochemistry) PMID:18203667; (TS28, RT-PCR); 3 more
- Rgs5: (TS28, RT-PCR)
- Adat1: (TS22, RNA in situ) PMID:14681479
- Med13: (TS28, RT-PCR) PMID:38690566; (TS22, RT-PCR) PMID:38690566; 1 more
- Hsph1: (TS28, RT-PCR)
- Strn4: (TS28, knock-in reporter) PMID:24194600
- Timp3: (TS20, RNA in situ) PMID:9108368
- Myod1: (TS21, RT-PCR) PMID:10669094; (TS28, RT-PCR) PMID:23868259; 10 more
- Atp1a2: (TS23, RNA in situ) PMID:21267068; (TS22, RNA in situ) PMID:14681479
- Cyp2j6: (TS22, RNA in situ) PMID:14681479
- Atp5f1a: (TS22, RNA in situ) PMID:14681479
- Rrm1: (TS22, RNA in situ) PMID:14681479
- Txnip: (TS22, RNA in situ) PMID:14681479
- Arnt: (TS23, immunohistochemistry) PMID:8589438; (TS21, immunohistochemistry) PMID:8589438; 6 more
- Tmtc4: (TS28, knock-in reporter) PMID:24194600
- Wtip: (TS22, RNA in situ) PMID:19785987; (TS28, knock-in reporter) PMID:24194600
- Acot1: (TS22, RNA in situ) PMID:14681479
- Adcy5: (TS22, RNA in situ) PMID:14681479
- Boc: (TS25, RNA in situ) PMID:11891987; (TS23, RNA in situ) PMID:11891987; 3 more
- Tbr1: (TS22, RNA in situ) PMID:14681479
- Fli1: (TS22, RNA in situ) PMID:12466854
- C3ar1: (TS28, knock-in reporter) PMID:24194600
- Foxc2: (TS19, RNA in situ) PMID:33667029; (TS19, RNA in situ) PMID:9409679; 2 more
- Plcd3: (TS22, RNA in situ) PMID:14681479
- Tpsab1: (TS28, RT-PCR); (TS26, RNA in situ) PMID:16777228
- Lhx2: (TS22, RNA in situ) PMID:14681479; (TS22, RNA in situ) PMID:17953485
- Kifc5b: (TS22, RNA in situ) PMID:14681479
- Actg1: (TS28, knock-in reporter) PMID:24194600
- Ak4: (TS22, RNA in situ) PMID:14681479
- F8: (TS28, RT-PCR)
- Frk: (TS23, RNA in situ) PMID:21267068; (TS28, RT-PCR)
- Btf3: (TS22, RNA in situ) PMID:14681479
- Rps27l: (TS23, RNA in situ) PMID:21267068
- Nexmif (neurite extension and migration factor): (TS21, RNA in situ) PMID:19524067
- Popdc3: (TS28, knock-in reporter) PMID:24194600
- Ror2: (TS22, RNA in situ) PMID:19785987
- Atp6v0e2 (ATPase, H+ transporting, lysosomal V0 subunit E2): (TS23, RNA in situ) PMID:21267068
- Tecpr1: (TS22, RNA in situ) PMID:17953485
- Cmas: (TS22, RNA in situ) PMID:14681479
- Ano8: (TS21, RNA in situ) PMID:19059364
- Dsc3: (TS20, RNA in situ) PMID:35831953
- Cacng3: (TS28, RT-PCR)
- Unc13b: (TS28, knock-in reporter) PMID:24194600
- Cryaa: (TS22, RNA in situ) PMID:12466854
- Tfap2c: (TS19, RNA in situ) PMID:8808408
- Rtl1 (retrotransposon Gaglike 1): (TS26, northern) PMID:19264764; (TS22, RNA in situ) PMID:15716091
- Rarb: (TS20, RNA in situ) PMID:1966045
- Foxj2: (TS22, RNA in situ) PMID:14681479
- Acaa2: (TS22, RNA in situ) PMID:14681479
- Mc1r: (TS21, RNA in situ) PMID:29316344
- Ube2h: (TS28, RT-PCR)
- Il10rb: (TS22, RNA in situ) PMID:12466854; (TS22, RNA in situ) PMID:14681479
- Casq2: (TS23, RT-PCR) PMID:17904117
- Btf3l4: (TS22, RNA in situ) PMID:14681479
- Fgfr2: (TS22, RNA in situ) PMID:14681479
- Ndrg2: (TS22, RNA in situ) PMID:14681479; (TS28, immunohistochemistry) PMID:16520977
- P4hb: (TS28, knock-in reporter) PMID:24194600
- Fxr1: (TS20, immunohistochemistry) PMID:16000371
- Anxa11 (annexin A11): (TS22, RNA in situ) PMID:14681479
- Zic2: (TS28, RT-PCR)
- Ugt1a6a (UDP glucuronosyltransferase 1 family, polypeptide A6A): (TS22, RNA in situ) PMID:14681479
- Ccn5: (TS28, knock-in reporter) PMID:24194600
- Nuf2: (TS22, RNA in situ) PMID:14681479
- Erg: (TS22, RNA in situ) PMID:14681479
- Rtkn: (TS28, RT-PCR)
- Sh3bgr (SH3-binding domain glutamic acid-rich protein): (TS22, RNA in situ) PMID:12466854; (TS22, RNA in situ) PMID:14681479
- Pomc: (TS21, RNA in situ) PMID:29316344
- Rspo3: (TS20, RNA in situ) PMID:17035101; (TS23, RNA in situ) PMID:17035101
- Pafah1b2: (TS28, RT-PCR); (TS22, RNA in situ) PMID:14681479
- Zfp422: (TS28, northern) PMID:12489153
- Ptpru: (TS22, RNA in situ) PMID:14681479
- Vsnl1 (visinin-like 1): (TS25, immunohistochemistry) PMID:22138150; (TS23, immunohistochemistry) PMID:22138150
- Neurog1: (TS22, RNA in situ) PMID:17953485
- Map4k2: (TS28, RT-PCR)
- Prpf40a: (TS22, RNA in situ) PMID:14681479
- Havcr2: (TS28, knock-in reporter) PMID:24194600
- Tagln: (TS23, RNA in situ) PMID:21267068
- Nkx2-4 (NK2 homeobox 4): (TS22, RNA in situ) PMID:14681479
- Snai2: (TS19, RT-PCR) PMID:19998061; (TS20, RT-PCR) PMID:19998061; 1 more
- Abi1: (TS28, RT-PCR)
- Ccdc141: (TS28, knock-in reporter) PMID:24194600
- Fgf15: (TS21, RT-PCR) PMID:26748348; (TS22, RT-PCR) PMID:26748348; 2 more
- Cdkn1c: (TS20, RNA in situ) PMID:15888726; (TS22, RNA in situ) PMID:14681479
- Vps26a: (TS23, RNA in situ) PMID:1638986
- Atp1a1 (ATPase, Na+/K+ transporting, alpha 1 polypeptide): (TS22, RNA in situ) PMID:14681479
- Ak1: (TS22, RNA in situ) PMID:14681479
- Dgcr2: (TS28, RT-PCR)
- Kcnh1: (TS28, RT-PCR)
- Aldh2: (TS22, RNA in situ) PMID:14681479
- Prlr: (TS28, RT-PCR)
- Bub1 (BUB1, mitotic checkpoint serine/threonine kinase): (TS23, RNA in situ) PMID:21267068; (TS22, RNA in situ) PMID:14681479
- Hand1: (TS21, RNA in situ) PMID:7649392; (TS22, knock-in reporter) PMID:20882677; 4 more
- Bcl2: (TS28, RT-PCR)
- Ctf1 (cardiotrophin 1): (TS23, immunohistochemistry) PMID:8625793; (TS19, immunohistochemistry) PMID:8625793; 1 more
- Lmnb1: (TS28, RT-PCR)
- Chaf1b: (TS22, RNA in situ) PMID:14681479; (TS22, RNA in situ) PMID:12466854
- Meox1: (TS20, RNA in situ) PMID:1363541
- Shox2: (TS21, RNA in situ) PMID:20727875
- Fgf1: (TS19, RT-PCR) PMID:26748348; (TS22, RNA in situ) PMID:14681479; 4 more
- Tnni2: (TS23, RT-PCR) PMID:17904117
- Ube3b: (TS22, RNA in situ) PMID:14681479
- Castor1: (TS28, knock-in reporter) PMID:24194600
- Crlf1: (TS24, RT-PCR) PMID:15683542; (TS26, RT-PCR) PMID:15683542
- Pfkp: (TS22, RNA in situ) PMID:17626619
- Gm3099 (predicted gene 3099): (TS23, RNA in situ) PMID:21267068
- Phgdh: (TS22, RNA in situ) PMID:14681479
- Ctnna2: (TS23, RNA in situ) PMID:21267068; (TS22, RNA in situ) PMID:14681479
- Etv5: (TS23, RNA in situ) PMID:9285689
- Sfrp2: (TS21, RT-PCR) PMID:17015430; (TS27, RT-PCR) PMID:17015430; 3 more
- Scg5 (secretogranin V): (TS23, RNA in situ) PMID:21267068
- Col5a2: (TS26, RT-PCR) PMID:9582436
- Dkk1: (TS22, RNA in situ) PMID:16195809; (TS20, RNA in situ) PMID:10495270
- Tmprss15: (TS22, RNA in situ) PMID:12466854
- Pcdh9: (TS22, RNA in situ) PMID:14681479
- Dclk1: (TS25, immunohistochemistry) PMID:18231966; (TS23, RT-PCR) PMID:17904117
- Hnf1b: (TS22, RNA in situ) PMID:14681479
- Cdk9: (TS28, knock-in reporter) PMID:24194600
- Dnm3os: (TS23, knock-in reporter) PMID:18985749
- Cpz: (TS22, RNA in situ) PMID:14681479
- Sgms2: (TS28, RT-PCR) PMID:31202927
- Prdx1: (TS22, RNA in situ) PMID:14681479
- Ppp1r14b: (TS22, RNA in situ) PMID:8670283; (TS22, immunohistochemistry) PMID:15083373
- Gkn1: (TS28, knock-in reporter) PMID:24194600
- Cnr1: (TS22, RNA in situ) PMID:14681479; (TS28, RT-PCR); 1 more
- Ddah2: (TS22, RNA in situ) PMID:14681479
- Sox11: (TS22, RNA in situ) PMID:14681479
- Laptm5 (lysosomal-associated protein transmembrane 5): (TS28, RT-PCR)
- Pde9a: (TS22, RNA in situ) PMID:14681479
- Akr1a1: (TS22, RNA in situ) PMID:14681479
- Slc6a13: (TS28, RT-PCR)
- Clspn: (TS28, knock-in reporter) PMID:24194600
- Spatc1l: (TS22, RNA in situ) PMID:12466854
- Csl: (TS22, RNA in situ) PMID:17626619; (TS22, RNA in situ) PMID:14681479
- Fgf5: (TS22, RNA in situ) PMID:14681479; (TS21, RT-PCR) PMID:26748348; 3 more
- Gins1: (TS22, RNA in situ) PMID:14681479
- Pdk4: (TS28, knock-in reporter) PMID:24194600
- Casp12: (TS28, RT-PCR); (TS28, knock-in reporter)
- Nt5e: (TS28, RT-PCR)
- Pccb: (TS28, knock-in reporter) PMID:24194600
- Slc13a1: (TS28, RT-PCR) PMID:31202927; (TS22, RNA in situ) PMID:14681479
- Ca8: (TS22, RNA in situ) PMID:14681479
- Oat: (TS22, RNA in situ) PMID:14681479
- Elovl5: (TS22, RNA in situ) PMID:14681479
- Il17rd: (TS20, RNA in situ) PMID:11960706
- Rbm11: (TS22, RNA in situ) PMID:14681479
- Npr2: (TS22, RNA in situ) PMID:14681479
- Tpsb2: (TS26, RNA in situ) PMID:16777228
- Runx1: (TS22, RNA in situ) PMID:14681479; (TS20, RNA in situ) PMID:7647375
- Gpt2: (TS22, RNA in situ) PMID:14681479
- Klf5: (TS25, RNA in situ) PMID:10767086
- Bglap3: (TS25, RT-PCR) PMID:25978185; (TS26, RT-PCR) PMID:25978185; 3 more
- Hunk: (TS22, RNA in situ) PMID:12466854
- Cdan1: (TS28, knock-in reporter) PMID:24194600
- Epha7: (TS23, RNA in situ) PMID:21267068; (TS21, RNA in situ) PMID:25073978; 2 more
- Papln: (TS28, knock-in reporter) PMID:24194600
- Dlx6: (TS22, RNA in situ) PMID:14681479
- Plcb1: (TS22, RNA in situ) PMID:14681479
- Ube2k: (TS22, RNA in situ) PMID:14681479
- Mapre1 (microtubule-associated protein, RP/EB family, member 1): (TS28, RT-PCR)
- Nacad: (TS23, RNA in situ) PMID:21267068
- Atp12a: (TS28, knock-in reporter) PMID:24194600
- Tle5 (TLE family member 5, transcriptional modulator): (TS22, RNA in situ) PMID:14681479
- Anpep: (TS22, RNA in situ) PMID:14681479
- Zhx3: (TS28, knock-in reporter) PMID:24194600
- Map2k3: (TS22, RNA in situ) PMID:14681479
- Kcnq1: (TS23, RT-PCR) PMID:9618174; (TS27, RT-PCR) PMID:9618174
- Pgk1: (TS22, RNA in situ) PMID:14681479; (TS22, RNA in situ) PMID:17626619; 2 more
- Ywhaq: (TS19, RT-PCR) PMID:19998061; (TS28, RT-PCR); 1 more
- Fgfr3: (TS22, RNA in situ) PMID:14681479
- Acvrl1: (TS28, RT-PCR)
- Cdh20: (TS22, RNA in situ) PMID:14681479
- Atp6v0a4 (ATPase, H+ transporting, lysosomal V0 subunit A4): (TS28, knock-in reporter) PMID:24194600
- Aldh4a1: (TS22, RNA in situ) PMID:14681479
- Ppox: (TS28, RT-PCR); (TS22, RNA in situ) PMID:14681479
- St6gal1: (TS22, RNA in situ) PMID:14681479
- Id1: (TS28, RT-PCR); (TS20, RNA in situ) PMID:7637581
- Jak3: (TS28, RT-PCR)
- St8sia2: (TS20, RNA in situ) PMID:9499389
- Fzd3: (TS22, RNA in situ) PMID:14681479
- Pfkm: (TS22, RNA in situ) PMID:14681479; (TS22, RNA in situ) PMID:17626619
- Nrip1: (TS22, RNA in situ) PMID:14681479; (TS22, RNA in situ) PMID:12466854
- Atp1b4: (TS22, RNA in situ) PMID:14681479
- Hgd: (TS22, RNA in situ) PMID:14681479
- Ephb4: (TS28, RT-PCR); (TS24, RNA in situ) PMID:7478528
- Prkacb: (TS28, RT-PCR)
- Ncoa6: (TS22, RNA in situ) PMID:14681479
- Inppl1: (TS22, RNA in situ) PMID:14681479
- Fgf6: (TS25, RT-PCR) PMID:25978185; (TS23, RT-PCR) PMID:17904117; 9 more
- Mns1: (TS28, RT-PCR)
- Tbxa2r: (TS28, RT-PCR)
- Dmrta2: (TS22, RNA in situ) PMID:14681479
- Galk2 (galactokinase 2): (TS22, RNA in situ) PMID:14681479
- Amy: (TS28, RT-PCR)
- Krtap13: (TS26, RT-PCR) PMID:15454262; (TS28, RT-PCR) PMID:15454262; 1 more
- Lrig1: (TS22, RNA in situ) PMID:14681479
- Syt11: (TS22, RNA in situ) PMID:14681479
- Atf3: (TS28, RT-PCR)
- Dmp1: (TS28, knock-in reporter) PMID:24194600; (TS22, RT-PCR) PMID:25978185; 3 more
- Adgrg6: (TS28, knock-in reporter) PMID:31215653
- Itm2a: (TS20, RNA in situ) PMID:25079563
- Mthfd1: (TS22, RNA in situ) PMID:14681479
- H2-D1: (TS28, RT-PCR)
- Idh3a: (TS22, RNA in situ) PMID:14681479; (TS22, RNA in situ) PMID:17626619
- Pole2: (TS22, RNA in situ) PMID:14681479
- Pdia3: (TS28, RT-PCR)
- Gdap1l1: (TS23, RNA in situ) PMID:21267068
- Lhx9: (TS22, RNA in situ) PMID:17953485; (TS22, RNA in situ) PMID:14681479
- Htr5a: (TS28, RT-PCR)
- C2cd2: (TS22, RNA in situ) PMID:12466854
- Angptl4: (TS28, northern) PMID:10698685
- St14: (TS28, knock-in reporter) PMID:24194600; (TS28, RT-PCR) PMID:20152175
- Firre: (TS22, RNA in situ) PMID:24463464
- Slfn3 (schlafen 3): (TS22, RNA in situ) PMID:14681479
- Shc4: (TS22, immunohistochemistry) PMID:21117147; (TS24, RNA in situ) PMID:22948967; 2 more
- Recql4: (TS28, knock-in reporter) PMID:24194600
- Tbx22: (TS19, RNA in situ) PMID:12412015; (TS21, RNA in situ) PMID:12374769; 4 more
- Mnat1: (TS28, RT-PCR)
- Acsl1: (TS22, RNA in situ) PMID:14681479; (TS23, RNA in situ) PMID:21267068
- Map7: (TS26, RNA in situ) PMID:9745708; (TS24, RNA in situ) PMID:9745708
- Twist2 (twist basic helix-loop-helix transcription factor 2): (TS28, knock-in reporter) PMID:24194600; (TS24, RNA in situ) PMID:7589808
- Aqp1: (TS23, RNA in situ) PMID:21267068
- Gabrb1: (TS22, RNA in situ) PMID:17953485; (TS22, RNA in situ) PMID:14681479
- Pdgfc: (TS23, RNA in situ) PMID:21267068
- Ikzf5: (TS28, knock-in reporter) PMID:24194600
- Fos: (TS28, RT-PCR)
- Avpr1a (arginine vasopressin receptor 1A): (TS28, RT-PCR)
- Col5a3: (TS26, RT-PCR) PMID:15908193; (TS24, RNA in situ) PMID:15908193
- Stim1: (TS23, RNA in situ) PMID:21267068
- Prss23: (TS20, RNA in situ) PMID:35831953
- Stil: (TS22, RNA in situ) PMID:14681479
- Hddc3: (TS28, knock-in reporter) PMID:24194600
- Scara5: (TS28, immunohistochemistry) PMID:23499552
- Ccr2: (TS28, RT-PCR)
- Nme4 (NME/NM23 nucleoside diphosphate kinase 4): (TS26, RNA in situ) PMID:16082520
- F2rl1: (TS28, RT-PCR) PMID:20152175
- Ywhag (tyrosine 3-monooxygenase/tryptophan 5-monooxygenase activation protein, gamma polypeptide): (TS22, RNA in situ) PMID:14681479
- Plat: (TS28, knock-in reporter) PMID:24194600
- Cngb1: (TS23, RNA in situ) PMID:21267068
- Map3k14: (TS22, RNA in situ) PMID:14681479
- Fst: (TS20, RNA in situ) PMID:7821227
- Mtap: (TS22, RNA in situ) PMID:14681479
- Pln: (TS22, RNA in situ) PMID:14681479
- Nkx2-6: (TS28, RT-PCR) PMID:9621431; (TS22, RNA in situ) PMID:9621431
- Grik5: (TS28, knock-in reporter); (TS28, RT-PCR)
- Mgat5: (TS22, RNA in situ) PMID:14681479
- Arg1: (TS28, RT-PCR)
- Tent4a: (TS28, knock-in reporter) PMID:24194600
- Epgn: (TS24, immunohistochemistry) PMID:15611079
- Cavin3: (TS28, knock-in reporter) PMID:24194600
- Hectd4: (TS23, RNA in situ) PMID:21267068
- Myom1 (myomesin 1): (TS22, RNA in situ) PMID:14681479
- Bhlha9: (TS28, knock-in reporter) PMID:24194600
- Cdc42: (TS28, RT-PCR)
- Cdh3: (TS22, RNA in situ) PMID:14681479
- Med24: (TS22, RT-PCR) PMID:38690566; (TS26, RT-PCR) PMID:38690566; 1 more
- Camk2g: (TS22, RNA in situ) PMID:14681479
- Hsp90aa1: (TS21, immunohistochemistry) PMID:12136260
- Satb1: (TS22, RNA in situ) PMID:14681479
- Lta4h (leukotriene A4 hydrolase): (TS22, RNA in situ) PMID:14681479
- Efnb1 (ephrin B1): (TS22, immunohistochemistry) PMID:8947026; (TS20, RNA in situ) PMID:7649373; 1 more
- Cul4a: (TS28, knock-in reporter) PMID:24194600
- Suox (sulfite oxidase): (TS22, RNA in situ) PMID:14681479
- Mpp3: (TS23, RNA in situ) PMID:21267068
- Med14 (mediator complex subunit 14): (TS28, RT-PCR) PMID:38690566; (TS22, RNA in situ) PMID:14681479; 2 more
- Epha4: (TS20, RNA in situ) PMID:25073978; (TS22, RNA in situ) PMID:14681479; 2 more
- Gnb1: (TS28, RT-PCR)
- Snhg8: (TS22, RNA in situ) PMID:14681479
- Fkbpl: (TS28, knock-in reporter) PMID:24194600
- Rnf128: (TS22, RNA in situ) PMID:14681479
- Mmp17: (TS28, knock-in reporter); (TS28, RT-PCR)
- Slc18a1: (TS28, RT-PCR)
- Gpd2: (TS22, RNA in situ) PMID:14681479
- Apbb1: (TS22, RNA in situ) PMID:14681479; (TS23, RNA in situ) PMID:21267068
- Impa2: (TS28, western) PMID:23205734
- Satb2: (TS22, RNA in situ) PMID:21089028; (TS20, RNA in situ) PMID:16960803; 1 more
- Kpna1: (TS28, RT-PCR)
- Clgn: (TS28, RT-PCR)
- Gm3247: (TS23, RNA in situ) PMID:21267068
- Spg21: (TS23, RNA in situ) PMID:21267068
- Fasn: (TS22, RNA in situ) PMID:14681479
- Asb2: (TS23, RNA in situ) PMID:21267068
- Igkc: (TS28, RT-PCR)
- Tmub2: (TS28, knock-in reporter) PMID:24194600
- Hoxc9: (TS20, RT-PCR) PMID:19998061; (TS19, RT-PCR) PMID:19998061; 2 more
- Etfa: (TS22, RNA in situ) PMID:14681479
- Ptk2: (TS28, RT-PCR)
- Dct: (TS28, knock-in reporter) PMID:24194600
- Cdh26: (TS28, knock-in reporter) PMID:24194600
- Zyx: (TS23, RT-PCR) PMID:17904117
- Pde1c: (TS22, RNA in situ) PMID:14681479; (TS22, RNA in situ) PMID:17953485; 1 more
- Iars1: (TS22, RNA in situ) PMID:14681479
- Cox4i1: (TS22, RNA in situ) PMID:14681479; (TS28, RT-PCR)
- Atg9b: (TS28, knock-in reporter) PMID:24194600
- H3f3b: (TS28, knock-in reporter) PMID:24194600
- Lats2: (TS28, RT-PCR)
- Rassf3: (TS23, RNA in situ) PMID:21267068
- Slc5a3 (solute carrier family 5 (inositol transporters), member 3): (TS22, RNA in situ) PMID:14681479
- Aifm1: (TS25, RT-PCR) PMID:25978185; (TS22, RT-PCR) PMID:25978185; 2 more
- Ganab: (TS22, RNA in situ) PMID:14681479
- Rnf225: (TS28, knock-in reporter) PMID:24194600
- Dusp9: (TS22, RNA in situ) PMID:14681479
- Efemp1: (TS28, knock-in reporter) PMID:24194600
- Ankfy1: (TS28, knock-in reporter) PMID:24194600
- En1 (engrailed 1): (TS28, RT-PCR)
- Acadsb: (TS22, RNA in situ) PMID:14681479
- Lipg: (TS22, RNA in situ) PMID:14681479
- Dlk1 (delta like non-canonical Notch ligand 1): (TS23, RT-PCR) PMID:19264764; (TS21, RNA in situ) PMID:8500166; 3 more
- Ogdh (oxoglutarate (alpha-ketoglutarate) dehydrogenase (lipoamide)): (TS22, RNA in situ) PMID:14681479; (TS22, RNA in situ) PMID:17626619
- H2-DMb1: (TS28, RT-PCR)
- Acvr2a: (TS20, RNA in situ) PMID:7821227
- Calca: (TS26, immunohistochemistry) PMID:10212310
- Rcan1: (TS22, RNA in situ) PMID:14681479
- Gdf10: (TS28, knock-in reporter) PMID:24194600; (TS23, RNA in situ) PMID:21267068
- Amd2: (TS22, RNA in situ) PMID:14681479
- Mupc: (TS22, RNA in situ) PMID:14681479
- Acot2: (TS22, RNA in situ) PMID:14681479
- Pygo2: (TS28, knock-in reporter) PMID:24194600
- Cldn14: (TS22, RNA in situ) PMID:12466854
- Jund: (TS28, RT-PCR)
- Cd4: (TS28, RT-PCR)
- Tmem26: (TS21, RNA in situ) PMID:21980401; (TS22, RNA in situ) PMID:21980401
- Vamp2: (TS22, RNA in situ) PMID:14681479
- Whrn: (TS22, RNA in situ) PMID:16434480; (TS20, RNA in situ) PMID:16434480
- Cdh6: (TS22, RNA in situ) PMID:14681479
- Ep300: (TS20, immunohistochemistry) PMID:11963968
- Bmpr1a: (TS21, RNA in situ) PMID:21185278; (TS22, RNA in situ) PMID:14681479
- Phc1: (TS22, RNA in situ) PMID:14681479
- Gars1: (TS22, RNA in situ) PMID:14681479
- Kcnj15: (TS22, RNA in situ) PMID:14681479
- Mid2: (TS22, RNA in situ) PMID:14681479
- Fah: (TS22, RNA in situ) PMID:14681479
- Gnpda2: (TS28, knock-in reporter) PMID:24194600
- Cops2: (TS22, RNA in situ) PMID:14681479
- Cd247: (TS28, RT-PCR)
- Aco2: (TS22, RNA in situ) PMID:17626619; (TS22, RNA in situ) PMID:14681479
- Tcf4: (TS22, RNA in situ) PMID:14681479
- Bdnf: (TS22, RNA in situ) PMID:14681479; (TS22, RNA in situ) PMID:17953485
- Amigo3: (TS28, knock-in reporter) PMID:24194600
- Tgm3: (TS28, knock-in reporter) PMID:24194600
- Ivd: (TS22, RNA in situ) PMID:14681479
- Lig1: (TS22, RNA in situ) PMID:14681479
- Trp53bp2: (TS22, RNA in situ) PMID:14681479
- Wnt4: (TS22, RNA in situ) PMID:14681479
- Clu: (TS22, RNA in situ) PMID:14681479
- Cyp3a11: (TS22, RNA in situ) PMID:14681479
- Ren1: (TS19, RT-PCR) PMID:19998061; (TS20, RT-PCR) PMID:19998061; 2 more
- Setd7 (SET domain containing (lysine methyltransferase) 7): (TS22, RNA in situ) PMID:14681479
- Ext1: (TS22, RNA in situ) PMID:14681479
- Uchl1: (TS28, RT-PCR); (TS22, immunohistochemistry) PMID:27035151; 7 more
- Ctsc: (TS28, RT-PCR); (TS28, knock-in reporter)
- Ppl: (TS28, knock-in reporter) PMID:24194600
- Adcy6: (TS28, knock-in reporter) PMID:24194600; (TS22, RNA in situ) PMID:14681479
- Med22: (TS26, RT-PCR) PMID:38690566; (TS22, RT-PCR) PMID:38690566; 1 more
- Myot: (TS23, RNA in situ) PMID:21267068
- Acad9: (TS22, RNA in situ) PMID:14681479
- Chrm2: (TS23, RNA in situ) PMID:21267068
- Vcl: (TS28, RT-PCR)
- Nr3c1: (TS28, RT-PCR) PMID:30698747
- Tmem38a: (TS23, RNA in situ) PMID:21267068
- Itga2: (TS28, RT-PCR)
- Comt (catechol-O-methyltransferase): (TS22, RNA in situ) PMID:14681479
- Gpr63: (TS28, knock-in reporter) PMID:24194600
- Foxf2: (TS23, RNA in situ) PMID:21267068; (TS22, RNA in situ) PMID:14681479
- Chrac1 (chromatin accessibility complex 1): (TS28, knock-in reporter) PMID:24194600
- Stmn4: (TS22, RNA in situ) PMID:14681479
- Fgf2: (TS24, immunohistochemistry) PMID:11819092; (TS20, RT-PCR) PMID:26748348; 4 more
- Nkx2-5: (TS28, RT-PCR) PMID:9895330; (TS22, RNA in situ) PMID:14681479; 2 more
- Arhgap5: (TS22, RNA in situ) PMID:17953485; (TS22, RNA in situ) PMID:14681479
- Krt14: (TS23, RT-PCR) PMID:15454262; (TS26, RT-PCR) PMID:15454262; 3 more
- Wnt10b: (TS22, RNA in situ) PMID:14681479
- Sox8: (TS28, RT-PCR); (TS21, RNA in situ) PMID:10684944
- Cox5a: (TS22, RNA in situ) PMID:14681479
- Loxl3: (TS22, immunohistochemistry) PMID:26307084
- Hsd3b7: (TS23, RNA in situ) PMID:21267068
- Wt1: (TS22, RNA in situ) PMID:14681479; (TS27, RT-PCR) PMID:19998061; 5 more
- Btbd3: (TS28, knock-in reporter) PMID:24194600
- Sik1: (TS28, knock-in reporter) PMID:24194600; (TS22, RNA in situ) PMID:14681479
- Jun: (TS21, RNA in situ) PMID:39320016; (TS28, RT-PCR); 1 more
- Hspb7: (TS22, RNA in situ) PMID:14681479
- Zfp663: (TS23, RNA in situ) PMID:21267068

Structure: tongue
Identifier: EMAPA:17185
Parent terms: part of pharynx; part of gustatory system
Child terms with annotated genes: lingual swelling (12); occipital myotome (6); tongue epithelium (295); tongue mesenchyme (116); tongue muscle (453); intermolar eminence (13); median fibrous septum (1); frenulum (12); tongue papillae (90); taste bud (24); tongue vascular element (3); tongue papillary placode (11); tongue anterior part (9)
